Organism: Homo sapiens
Source: Enrichr library Rummagene transcription factors
Set type: gene sets mined from supplementary tables of open-access papers
Resource: https://rummagene.com/

Genes (33):
ACACB, ACSS1, ACSS3, ADIPOQ, APOB, CPT1A, CPT1B, CPT1C, CPT2, CYP2E1, DGAT1, DGAT2, DLAT, FASN, FDFT1, LIPC, LIPE, LPL, MTTP, NR1I2, PEMT, PNPLA2, PNPLA3, PPARA, PPARG,
PPARGC1B, SLC27A2, SLC6A2, SREBF1, SREBF2, TNF, UCP1, UCP3

Gene set: PMC5617203-pone.0185396.s001.xls-exclude SNPs Without Known MAF-Gene Symbol MAF
Study: PMC5617203
